microRNA set: TLR2
Species: Homo sapiens
Database: miEAA, miRTarBase mature

microRNAs (10):
- hsa-miR-335-5p
- hsa-miR-154-5p
- hsa-miR-19b-3p
- hsa-miR-146a-5p
- hsa-miR-105-5p
- hsa-miR-101-5p
- hsa-miR-23a-5p
- hsa-miR-143-3p
- hsa-miR-19a-3p
- hsa-miR-106b-5p
